Organism: Gallus gallus
Source: Gene Ontology annotations
Aspect: biological process
Evidence codes: IBA biological aspect of ancestor; IEA electronic annotation; IMP mutant phenotype; ISA sequence alignment; ISS sequence or structural similarity; TAS traceable author statement

Genes annotated directly (5):
- BMP4 (bone morphogenetic protein 4): involved in, IBA; IEA
- CHD7 (chromodomain helicase DNA binding protein 7): involved in, IBA; IEA
- TGFB2 (transforming growth factor beta 2): involved in, ISS; IEA; ISA PMID:10401723
- PITX2 (paired like homeodomain 2): involved in, IMP PMID:10500184; TAS PMID:10500184
- ALDH1A2 (aldehyde dehydrogenase 1 family member A2): involved in, IMP PMID:10500184

Genes annotated directly: involved in, IEA (8):
- GATA4 (GATA binding protein 4)
- OBSCN (obscurin, cytoskeletal calmodulin and titin-interacting RhoGEF)
- FLRT2 (fibronectin leucine rich transmembrane protein 2)
- MYBPC3 (myosin binding protein C3)
- MYLK (myosin light chain kinase)
- DCHS1 (dachsous cadherin-related 1)
- ALPK2 (alpha kinase 2)
- INSR (insulin receptor)

Genes annotated directly: involved in, IBA (8):
TBX19, NIPBL, CCM2L, NIPBLZ, BMP2, TBXT, MESP2, MESP1

Further genes annotated to more specific terms (97):
- MYLK2 (myosin light chain kinase 2)
- ATVR1 (serine/threonine-protein kinase receptor)
- NOG (noggin)
- NRG1 (neuregulin 1)
- NKX2-5 (NK2 homeobox 5)
- PRICKLE1 (prickle planar cell polarity protein 1)
- ILK (integrin linked kinase)
- SEMA3C (semaphorin 3C)
- LEMD2 (LEM domain containing 2)
- TNNT2 (troponin T2, cardiac type)
- ADAMTS5 (ADAM metallopeptidase with thrombospondin type 1 motif 5)
- MYH7 (myosin, heavy chain 7, cardiac muscle, beta)
- MED1 (mediator complex subunit 1)
- ADAMTS19 (ADAM metallopeptidase with thrombospondin type 1 motif, 19)
- DNAAF1 (dynein axonemal assembly factor 1)
- CTNNB1 (catenin beta 1)
- PROX1 (prospero homeobox 1)
- HES1 (hes family bHLH transcription factor 1)
- BVES (blood vessel epicardial substance)
- TCAP (titin-cap)
- GATA5 (GATA binding protein 5)
- GJA5 (gap junction protein alpha 5)
- ID2 (inhibitor of DNA binding 2, HLH protein)
- FGF8 (fibroblast growth factor 8)
- PLXND1 (plexin D1)
- A0A8V0ZUU8
- MYL3 (myosin, light chain 3, alkali; ventricular, skeletal, slow)
- OLFM1 (olfactomedin 1)
- ELN (elastin)
- SLIT3 (slit guidance ligand 3)
- NOTCH2 (notch 2)
- A0A8V0XN14
- BMPR1A (bone morphogenetic protein receptor type 1A)
- RBPJ (recombination signal binding protein for immunoglobulin kappa J region)
- SOX11 (SRY-box 11)
- DVL1 (dishevelled segment polarity protein 1)
- CPE (carboxypeptidase E)
- A0A8V0ZN40
- ADGRG6 (adhesion G protein-coupled receptor G6)
- GATA6 (GATA binding protein 6)
- HAS2 (hyaluronan synthase 2)
- DSP (desmoplakin)
- TBX5 (T-box 5)
- TBX20 (T-box 20)
- ZFPM2 (zinc finger protein, FOG family member 2)
- JAG1 (jagged canonical Notch ligand 1)
- ASB2 (ankyrin repeat and SOCS box containing 2)
- BMP10 (bone morphogenetic protein 10)
- PKP2 (plakophilin 2)
- HEYL (hes related family bHLH transcription factor with YRPW motif like)
- PARVA (parvin alpha)
- FHL2 (four and a half LIM domains 2)
- NRP2 (neuropilin 2)
- SMAD6 (SMAD family member 6)
- RBM20 (RNA binding motif protein 20)
- GATA3 (GATA binding protein 3)
- POU4F1 (POU class 4 homeobox 1)
- DLL4 (delta like canonical Notch ligand 4)
- MYL2 (myosin, light chain 2, regulatory, cardiac, slow)
- EMP2 (epithelial membrane protein 2)
- WNT11 (Wnt family member 11)
- CDC42 (cell division cycle 42)
- TGFBR2 (transforming growth factor beta receptor 2)
- FN1 (fibronectin 1)
- A0A8V0XY91
- SMO (smoothened, frizzled class receptor)
- CCDC103 (coiled-coil domain containing 103)
- BMP5 (bone morphogenetic protein 5)
- TBX3 (T-box transcription factor 3)
- NPY2R (neuropeptide Y receptor Y2)
- NPY1R (neuropeptide Y receptor Y1)
- VANGL2 (VANGL planar cell polarity protein 2)
- CCDC40 (coiled-coil domain containing 40)
- RYR2 (ryanodine receptor 2)
- CCNB1 (cyclin B1)
- CDH5 (cadherin 5)
- S1PR1 (sphingosine-1-phosphate receptor 1)
- ZIC3 (Zic family member 3)
- BMPR2 (bone morphogenetic protein receptor type 2)
- ZFPM1 (zinc finger protein, FOG family member 1)
- NOTCH1 (notch 1)
- TBX2 (T-box transcription factor 2)
- CCDC39 (coiled-coil domain containing 39)
- NPHP3 (nephrocystin 3)
- IHH (indian hedgehog)
- SLIT2 (slit guidance ligand 2)
- SFRP2 (secreted frizzled related protein 2)
- HAND2
- HAND1
- ANKRD1 (ankyrin repeat domain 1)
- LRP2 (LDL receptor related protein 2)
- ISL1 (ISL LIM homeobox 1)
- NOS3 (nitric oxide synthase 3)
- DLL1 (delta like canonical Notch ligand 1)
- TGFB3 (transforming growth factor beta 3)
- CER1 (cerberus 1, DAN family BMP antagonist)
- BMP7 (bone morphogenetic protein 7)

GO term: heart morphogenesis
The developmental process in which the heart is generated and organized. The heart is a hollow, muscular organ, which, by contracting rhythmically, keeps up the circulation of the blood.
Identifier: GO:0003007
Parent terms: is a animal organ morphogenesis; part of heart development
Child terms with annotated genes: embryonic heart tube morphogenesis (22); outflow tract morphogenesis (35); endocardial cushion morphogenesis (18); cardiac chamber morphogenesis (59); growth involved in heart morphogenesis (2); cardiac muscle tissue morphogenesis (30); cardiac epithelial to mesenchymal transition (14); heart formation (8); cell adhesion involved in heart morphogenesis (5)
